dna conformation change
Homo sapiens, Harmonizome dataset GO Biological Process Annotations 2015

A cellular process that results in a change in the spatial configuration of a DNA molecule. A conformation change can bend DNA, or alter the, twist, writhe, or linking number of a DNA molecule. (Gene Ontology, GO_0071103)

Link: http://amigo.geneontology.org/amigo/term/GO:0071103
Set type: biological process

Genes (96):
- SMC4 (structural maintenance of chromosomes 4)
- NCAPD3 (non-SMC condensin II complex subunit D3)
- NUSAP1 (nucleolar and spindle associated protein 1)
- AKAP8 (A-kinase anchoring protein 8)
- CHD8 (chromodomain helicase DNA binding protein 8)
- MCM4 (minichromosome maintenance complex component 4)
- AIFM1 (apoptosis inducing factor mitochondria associated 1)
- RECQL (RecQ like helicase)
- NCAPH (non-SMC condensin I complex subunit H)
- TOP1MT (DNA topoisomerase I mitochondrial)
- ANXA1 (annexin A1)
- TOP3B (DNA topoisomerase III beta)
- PIF1 (PIF1 5'-to-3' DNA helicase)
- RUVBL2 (RuvB like AAA ATPase 2)
- ZRANB3 (zinc finger RANBP2-type containing 3)
- CHMP1A (charged multivesicular body protein 1A)
- SMC2 (structural maintenance of chromosomes 2)
- GPER1 (G protein-coupled estrogen receptor 1)
- CDC45 (cell division cycle 45)
- FBH1 (F-box DNA helicase 1)
- NCAPG2 (non-SMC condensin II complex subunit G2)
- SYCP1 (synaptonemal complex protein 1)
- MCM2 (minichromosome maintenance complex component 2)
- TTN (titin)
- ERCC3 (ERCC excision repair 3, TFIIH core complex helicase subunit)
- MCM5 (minichromosome maintenance complex component 5)
- PURA (purine rich element binding protein A)
- CDK1 (cyclin dependent kinase 1)
- HMGB2 (high mobility group box 2)
- RAD54B (RAD54 homolog B)
- CHD3 (chromodomain helicase DNA binding protein 3)
- SUPV3L1 (Suv3 like RNA helicase)
- ASCC3 (activating signal cointegrator 1 complex subunit 3)
- PRM1 (protamine 1)
- TOP2A (DNA topoisomerase II alpha)
- CHD2 (chromodomain helicase DNA binding protein 2)
- TSSK6 (testis specific serine kinase 6)
- NCAPH2 (non-SMC condensin II complex subunit H2)
- H1-7 (H1.7 linker histone)
- SRPK1 (SRSF protein kinase 1)
- INO80 (INO80 complex ATPase subunit)
- CHD1 (chromodomain helicase DNA binding protein 1)
- ATRX (ATRX chromatin remodeler)
- MCM3 (minichromosome maintenance complex component 3)
- G3BP1 (G3BP stress granule assembly factor 1)
- STRA8 (stimulated by retinoic acid 8)
- RAD51 (RAD51 recombinase)
- KAT6A (lysine acetyltransferase 6A)
- RTEL1 (regulator of telomere elongation helicase 1)
- PRM2 (protamine 2)
- RUVBL1 (RuvB like AAA ATPase 1)
- PHF13 (PHD finger protein 13)
- HMGA2 (high mobility group AT-hook 2)
- RAD50 (RAD50 double strand break repair protein)
- SETX (senataxin)
- TENT4A (terminal nucleotidyltransferase 4A)
- GTF2H4 (general transcription factor IIH subunit 4)
- CHD1L (chromodomain helicase DNA binding protein 1 like)
- DDX3X (DEAD-box helicase 3 X-linked)
- RECQL5 (RecQ like helicase 5)
- HAT1 (histone acetyltransferase 1)
- TOP2B (DNA topoisomerase II beta)
- HMGB1 (high mobility group box 1)
- WRN (WRN RecQ like helicase)
- ERN2 (endoplasmic reticulum to nucleus signaling 2)
- NBN (nibrin)
- TWNK (twinkle mtDNA helicase)
- RECQL4 (RecQ like helicase 4)
- MRE11 (MRE11 double strand break repair nuclease)
- ASH1L (ASH1 like histone lysine methyltransferase)
- TOP3A (DNA topoisomerase III alpha)
- BLM (BLM RecQ like helicase)
- DDX11 (DEAD/H-box helicase 11)
- NAA10 (N-alpha-acetyltransferase 10, NatA catalytic subunit)
- ERCC2 (ERCC excision repair 2, TFIIH core complex helicase subunit)
- XRCC6 (X-ray repair cross complementing 6)
- ACIN1 (apoptotic chromatin condensation inducer 1)
- HHEX (hematopoietically expressed homeobox)
- BRIP1 (BRCA1 interacting DNA helicase 1)
- DFFB (DNA fragmentation factor subunit beta)
- IGHMBP2 (immunoglobulin mu DNA binding protein 2)
- HMGA1 (high mobility group AT-hook 1)
- DHX9 (DExH-box helicase 9)
- DNA2 (DNA replication helicase/nuclease 2)
- POT1 (protection of telomeres 1)
- HELB (DNA helicase B)
- XRCC5 (X-ray repair cross complementing 5)
- MCM6 (minichromosome maintenance complex component 6)
- MCM7 (minichromosome maintenance complex component 7)
- DDX1 (DEAD-box helicase 1)
- MTERF1 (mitochondrial transcription termination factor 1)
- NCAPD2 (non-SMC condensin I complex subunit D2)
- TOP1 (DNA topoisomerase I)
- NCAPG (non-SMC condensin I complex subunit G)
- CDCA5 (cell division cycle associated 5)
- CHD4 (chromodomain helicase DNA binding protein 4)
